Organism: Mus musculus
Source: Gene Ontology annotations
Aspect: molecular function
Evidence codes: IBA biological aspect of ancestor; IDA direct assay; IEA electronic annotation; IPI physical interaction; ISO sequence orthology; ISS sequence or structural similarity; TAS traceable author statement

Genes annotated directly (23):
- Tirap (toll-interleukin 1 receptor (TIR) domain-containing adaptor protein): enables, ISS; ISO
- Dact1 (dishevelled-binding antagonist of beta-catenin 1): enables, IDA PMID:21718540
- Pick1: enables, IPI with UniProtKB:P04409 PMID:7844141; IPI with UniProtKB:P04409 PMID:9405395; ISS; IBA; 2 more
- Cavin3 (caveolae associated 3): enables, IPI with Prkcq PMID:9857183; IBA; ISO; IEA
- Ywhag (tyrosine 3-monooxygenase/tryptophan 5-monooxygenase activation protein, gamma polypeptide): enables, ISS; IBA; IEA; ISO
- Twf2 (twinfilin actin binding protein 2): enables, IEA; ISO; ISO PMID:10406962
- Dact2 (dishevelled-binding antagonist of beta-catenin 2): enables, IDA PMID:21718540
- Hspb1 (heat shock protein family B (small) member 1): enables, IDA PMID:15731106
- Nell2 (NEL-like 2): enables, IBA; ISO
- Cavin2 (caveolae associated 2): enables, IBA
- Sqstm1 (sequestosome 1): enables, ISS; IBA; ISO; IEA
- Adam9 (ADAM metallopeptidase domain 9): enables, IPI with Prkcq PMID:9857183
- Itgb3 (integrin beta 3): enables, IPI with Prkca (occurs in osteoclast) PMID:16014375
- Ldb3 (LIM domain binding 3): enables, IDA PMID:10391924
- Dact3 (dishevelled-binding antagonist of beta-catenin 3): enables, IDA PMID:21718540
- Rack1: enables, ISS; IBA; ISO; IEA; 1 more
- Ccdc88a (coiled coil domain containing 88A): enables, ISS; IEA; ISO
- Itgav (integrin alpha V): contributes to, IDA PMID:16014375
- Pea15a (proliferation and apoptosis adaptor protein 15A): enables, TAS PMID:8662970
- Marcks: enables, IPI with Prkcq PMID:9857183
- Nell1 (NEL-like 1): enables, IBA; ISO
- Tdg (thymine DNA glycosylase): enables, IPI with Prkca (has input Prkca) PMID:19966277
- Flna (filamin, alpha): enables, IDA PMID:12704190

Genes annotated directly: enables, ISO (22):
Adcy6 Akt1 Akt2 Akt3 C1qbp Cask Casq2 Copb2 Glrx3 Hdac5 Hdac9 Irs1 Pawr Pdlim5 Pld2 Prkcsh Rbck1 Slc22a8 Src Ugt1a7c Ugt1a8 Ugt1a9

Genes annotated directly: enables, IEA; ISO (10):
Abl1, Adcy4, Dsp, Hdac7, Pkn1, Pkp2, Plek, Prkcb, Prkd2, Top2a

Genes annotated directly: enables, ISO; IEA (6):
Fez1, Prkd1, Sdc4, Srsf2, Add3, Trpv4

GO term: protein kinase C binding
Binding to protein kinase C.
Identifier: GO:0005080
Synonyms: PKC alpha binding; PKC binding; PKC delta binding; PKC eta binding
Parent terms: is a protein kinase binding
